GO term: UDP-N-acetylglucosamine biosynthetic process
Species: Schizosaccharomyces pombe
Database: Gene Ontology annotations
Description: The chemical reactions and pathways resulting in the formation of UDP-N-acetylglucosamine, a substance composed of N-acetylglucosamine, a common structural unit of oligosaccharides, in glycosidic linkage with uridine diphosphate.
Identifier: GO:0006048
Synonyms: UDP-GlcNAc biosynthesis; UDP-GlcNAc biosynthetic process; UDP-N-acetylglucosamine anabolism; UDP-N-acetylglucosamine biosynthesis; UDP-N-acetylglucosamine formation; UDP-N-acetylglucosamine synthesis
Parent terms: is a UDP-N-acetylglucosamine metabolic process; is a nucleotide-sugar biosynthetic process; is a amino sugar biosynthetic process
Aspect: biological process
Evidence codes: IBA biological aspect of ancestor; IEA electronic annotation; ISS sequence or structural similarity

Genes annotated directly (1):
- gna1 (glucosamine-phosphate N-acetyltransferase): involved in, ISS; IEA

Genes annotated directly: involved in, IBA; IEA (4):
SPOM_SPAC13C5.05C, SPOM_SPAC1296.01C, uap1, gfa1
